GO term: box C/D sno(s)RNA 3'-end processing
Species: Saccharomyces cerevisiae S288C
Database: Gene Ontology annotations
Description: Any process involved in forming the mature 3' end of a box C/D RNA molecule.
Identifier: GO:0000494
Synonyms: box C/D RNA 3' end processing
Parent terms: is a sno(s)RNA 3'-end processing; is a box C/D sno(s)RNA processing
Aspect: biological process
Evidence codes: IBA biological aspect of ancestor; IDA direct assay; IMP mutant phenotype

Genes annotated directly (6):
- YMR265C (uncharacterized protein): involved in, IBA
- PXR1 (telomerase inhibitor): involved in, IMP PMID:12107183
- NOP1 (rRNA methyltransferase NOP1): involved in, IMP PMID:10733567; IDA PMID:15167896; IMP PMID:15167896; IBA
- NOP56 (snoRNP complex protein NOP56): involved in, IDA PMID:15167896
- NOP58 (RNA-processing protein NOP58): involved in, IDA PMID:15167896
- SNU13 (RNA binding protein SNU13): involved in, IDA PMID:15167896

Complexes and other annotated entities (1):
- Box C/D snoRNA-guided RNP methyltransferase complex: involved in, IDA PMID:15167896
